# 12791645-Table5

Organism: Homo sapiens
Source: Harmonizome dataset GeneSigDB Published Gene Signatures
Set type: PubMedID
Association: gene-PubMedID associations by PubMedID of publication reporting gene signature
Measurement: association by data aggregation

Genes (35):
JCHAIN, GPM6B, SEPTIN6, CD86, KCNN4, ETV1, MRAS, PDE3B, SASH3, F12, UGT2B17, INPP5J, CAPN5, AMPH, NRAS, ERBB3, NPR2, IGHG3, GATM, LY86, HES1, NCF1, CEACAM1, RRP8, PCDHGC3,
ITM2A, SLC27A2, CLC, CX3CR1, TGFA, ADAM21, SV2B, DUSP6, OSBPL1A, RNASE6

Study: PMID:12791645
Link: http://genesigdb.org/genesigdb/signaturedetail.jsp?signatureId=12791645-Table5
